Organism: Escherichia coli K-12
Source: Gene Ontology annotations
Aspect: molecular function
Evidence codes: EXP inferred from experiment; IBA biological aspect of ancestor; IDA direct assay; IEA electronic annotation

Genes annotated directly (1):
- rdgB: enables, EXP PMID:12297000; EXP PMID:17090528; IDA PMID:17976651; IBA; 1 more

GO term: dITP diphosphatase activity
Catalysis of the reaction: dITP + H2O = dIMP + H+ + diphosphate.
Identifier: GO:0035870
Synonyms: 2'-deoxyinosine-5'-triphosphate pyrophosphohydrolase activity; deoxyinosine triphosphate pyrophosphatase activity; dITP pyrophosphatase activity
Parent terms: is a nucleoside triphosphate diphosphatase activity
